# adenine binding

Organism: Saccharomyces cerevisiae S288C
Source: Gene Ontology annotations
Aspect: molecular function
Evidence codes: IBA biological aspect of ancestor

Binding to adenine, a purine base.

Genes annotated directly (2):
- APT1 (adenine phosphoribosyltransferase APT1): enables, IBA
- APT2 (adenine phosphoribosyltransferase APT2): enables, IBA

Identifier: GO:0002055
Synonyms: 6-aminopurine binding
Parent terms: is a purine nucleobase binding
